Organism: Homo sapiens
Source: miEAA, NPInter mature

microRNAs (17):
- hsa-miR-455-3p
- hsa-miR-199b-3p
- hsa-miR-195-3p
- hsa-miR-15a-3p
- hsa-miR-199a-3p
- hsa-miR-372-3p
- hsa-miR-6838-5p
- hsa-miR-1266-5p
- hsa-miR-16-1-3p
- hsa-miR-513a-3p
- hsa-miR-15b-3p
- hsa-miR-4254
- hsa-miR-324-3p
- hsa-miR-3127-5p
- hsa-miR-424-3p
- hsa-miR-497-3p
- hsa-miR-3116

microRNA set: PNPLA6
